central nervous system myelination
Danio rerio, ZFIN single-gene phenotypes, by affected structure or process

The process in which neuronal axons and dendrites become coated with a segmented lipid-rich sheath (myelin) to enable faster and more energetically efficient conduction of electrical impulses. The sheath is formed by the cell membranes of oligodendrocytes in the central nervous system. Adjacent myelin segments are separated by a non-myelinated stretch of axon called a node of Ranvier.

Identifier: GO:0022010
Synonyms: myelination in central nervous system
Parent terms: is a axon ensheathment in central nervous system; is a myelination; part of oligodendrocyte development
Aspect: biological process

Genes whose perturbation gives this phenotype (8):
- pard3ab (par-3 family cell polarity regulator alpha, b): (process quality) vu12Tg; vu234Tg + MO6-pard3ab ZDB-PUB-111201-4; (process quality) vu12Tg; vu234Tg + MO1-pard3ab ZDB-PUB-111201-4
- abhd12 (abhydrolase domain containing 12, lysophospholipase): (disrupted) WT + MO3-abhd12 ZDB-PUB-161129-6
- tuba8l3 (tubulin, alpha 8 like 3): (decreased occurrence) tuba8l3<j115e1/j115e1> ZDB-PUB-100811-9
- vps11 (VPS11 core subunit of CORVET and HOPS complexes): (decreased process quality) vps11<wsu1/wsu1> (AB) ZDB-PUB-160428-3
- hmgcs1 (3-hydroxy-3-methylglutaryl-CoA synthase 1 (soluble)): (decreased process quality) hmgcs1<vu57/vu57> (AB) ZDB-PUB-140513-462
- pgap3 (post-GPI attachment to proteins phospholipase 3): (disrupted) AB + MO1-pgap3 + MO4-tp53 ZDB-PUB-200731-13
- leo1 (LEO1 component of Paf1/RNA polymerase II complex): (occurrence) leo1<knu6/knu6> ZDB-PUB-120702-4
- etfa (electron transfer flavoprotein subunit alpha): (disrupted) etfa<vu463/vu463> ZDB-PUB-130710-30
